GO term: diphosphoinositol pentakisphosphate kinase activity
Species: Bos taurus
Database: Gene Ontology annotations
Description: Catalysis of the reaction: ATP + diphospho-1D-myo-inositol-pentakisphosphate = ADP + bis(diphospho)-1D-myo-inositol-tetrakisphosphate. The isomeric configurations of the diphospho-1D-myo-inositol-pentakisphosphate (PP-IP5) and bis(diphospho)-1D-myo-inositol-tetrakisphosphate (bis-PP-IP4) are unknown.
Identifier: GO:0000829
Synonyms: inositol heptakisphosphate kinase activity; PP-IP5 kinase activity
Parent terms: is a phosphotransferase activity, phosphate group as acceptor; is a inositol phosphate kinase activity
Child terms with annotated genes: 5-diphosphoinositol pentakisphosphate 1-kinase activity (2)
Aspect: molecular function
Evidence codes: IEA electronic annotation

Genes annotated directly (2):
- PPIP5K1 (diphosphoinositol pentakisphosphate kinase 1): enables, IEA
- PPIP5K2 (diphosphoinositol pentakisphosphate kinase 2): enables, IEA
